Compound: Idose
Species: Homo sapiens
Database: DSigDB
Evidence: text mining of abstracts

Genes named with it (46):
- ACE (angiotensin I converting enzyme): PMID 20113524, 23717118, 20871766, 21861717, 23461768, 20085504
- AGT (angiotensinogen): PMID 21826079, 23461768, 23293754, 21849810, 21810419, 23803175
- ALB (albumin): PMID 20540631, 20540631, 23350557, 23830727, 22043578, 22828540
- AMY2A (amylase alpha 2A): PMID 20355072, 21414227, 23961097, 23961097, 25051640, 25051640
- ATP8A2 (ATPase phospholipid transporting 8A2): PMID 23351341, 21561685, 23354146, 20436965, 23226642, 22815019
- CSN2 (casein beta): PMID 22159309, 24803693, 24099541, 21076103, 22196620, 23482449
- CYP2C8 (cytochrome P450 family 2 subfamily C member 8): PMID 20460345, 23159358, 22662286, 22662286, 22662286, 22662286
- CYREN (cell cycle regulator of NHEJ): PMID 21497469, 20689918, 21702270, 23050187, 23606980, 25003048
- DIANPH: PMID 22650119, 23547091, 24292292, 24551649, 22352019, 22455261
- EREG (epiregulin): PMID 21735997, 23961236, 23125511, 24448298, 21429453
- ESCO2 (establishment of sister chromatid cohesion N-acetyltransferase 2): PMID 22699715, 25021067, 22455266, 23805816, 24585230, 23497232
- F3 (coagulation factor III, tissue factor): PMID 22957807, 23374242, 20563578, 24971142, 24524399
- FBRS (fibrosin): PMID 23374708, 21566790, 22997561, 24516490, 22911929, 24795257
- GCG (glucagon): PMID 22761055, 24843724, 23934273, 22867941, 24371130, 21635674
- GCK (glucokinase): PMID 23060995, 20948841, 24614693, 23662414, 20153946, 22517333
- GGH (gamma-glutamyl hydrolase): PMID 22243654, 20421430, 24062868, 21785007, 21249393
- GLP1R (glucagon like peptide 1 receptor): PMID 23964469, 22867941, 21635674, 21950636, 21950636, 22292058
- GPX1 (glutathione peroxidase 1): PMID 21909833, 22493896, 22540111, 23641355, 23466488, 23190272
- HBB (hemoglobin subunit beta): PMID 19282203, 20654789, 22611838, 21563509, 23532959, 23350557
- HSD11B1 (hydroxysteroid 11-beta dehydrogenase 1): PMID 20832067, 21584164, 23115090, 21876276, 20226461, 22188131
- HSD17B4 (hydroxysteroid 17-beta dehydrogenase 4): PMID 23115090, 21445680, 23775637, 24602504, 21660295
- IL10 (interleukin 10): PMID 24059649, 24059649, 24355439, 21725873, 24332524, 24131482
- IL6 (interleukin 6): PMID 21733605, 22495625, 24006669, 23676315, 23816723, 23816723
- INS (insulin): PMID 21681513, 22211897, 22918542, 23723575, 24642978, 21453154
- INSR (insulin receptor): PMID 23997199, 23603635, 22629383, 21094907, 24319552, 20065145
- LDHA (lactate dehydrogenase A): PMID 21584681, 24623284, 19956970, 24696919, 21565691, 19800773
- LEP (leptin): PMID 23745514, 21631989, 24290091, 23926480, 24371130, 21910340
- PITX1 (paired like homeodomain 1): PMID 23056886, 22499518, 21196621, 24448298, 23626607, 23848032
- PLXNA3 (plexin A3): PMID 23893283, 22080314, 23588438, 21798863, 23909888, 23813281
- PNPLA3 (patatin like domain 3, 1-acylglycerol-3-phosphate O-acyltransferase): PMID 24719803, 22483466, 23745514, 20724766, 24348588, 21063038
- POMC (proopiomelanocortin): PMID 21033429, 24517057, 22507176, 25091295, 25091295, 21249393
- POMGNT2 (protein O-linked mannose N-acetylglucosaminyltransferase 2 (beta 1,4-)): PMID 24818484, 23684795, 23160123, 23129181, 24077706
- PPARG (peroxisome proliferator activated receptor gamma): PMID 20186318, 20450751, 21265110, 23292098, 21674027, 23295166
- PRDX2 (peroxiredoxin 2): PMID 20659291, 21909833, 20436965, 23490043, 23543710
- PRL (prolactin): PMID 22524416, 23724531, 21910340, 24612081, 24388552, 24062868
- RETN (resistin): PMID 24024360, 24290091, 23805816, 22441215, 24655968, 21448321
- RHO (rhodopsin): PMID 21340703, 24898184, 23049727, 21118790, 23813281, 21807832
- SHBG (sex hormone binding globulin): PMID 23115090, 24971105, 21942693, 21910340, 21445680, 24015701
- SLC17A5 (solute carrier family 17 member 5): PMID 21808578, 22412292, 20117273, 21565691, 21674175, 23087748
- SLC2A4 (solute carrier family 2 member 4): PMID 24155916, 22074575, 24707284, 24326422, 23292098
- SLC5A1 (solute carrier family 5 member 1): PMID 21484569, 22584580, 23689036, 23689036, 24413440, 24413440
- SLC7A1 (solute carrier family 7 member 1): PMID 23926695, 24760763, 23207871, 23207871, 23438722, 23961097
- SOD1 (superoxide dismutase 1): PMID 20659291, 20459022, 23233943, 23207871, 21565691, 24564866
- ST3GAL4 (ST3 beta-galactoside alpha-2,3-sialyltransferase 4): PMID 23026236, 21091185, 23676315, 20215829, 24020100, 23001577
- TNF (tumor necrosis factor): PMID 20406631, 20459024, 24059649, 21162964, 22128451, 23164565
- USO1 (USO1 vesicle transport factor): PMID 24551649, 22131755, 24427546, 23565457, 24239333, 24239333
